# UCACAGC

Organism: Mus musculus
Source: miEAA, miRBase Seed family mature

microRNAs (2):
- mmu-miR-673-5p
- mmu-miR-6985-3p
